NMNAT2
Homo sapiens, miEAA, NPInter mature

microRNAs (21):
- hsa-miR-1283
- hsa-miR-146a-3p
- hsa-miR-187-3p
- hsa-miR-2054
- hsa-miR-22-3p
- hsa-miR-223-3p
- hsa-miR-2355-5p
- hsa-miR-30c-1-3p
- hsa-miR-3125
- hsa-miR-3182
- hsa-miR-4269
- hsa-miR-520a-3p
- hsa-miR-525-3p
- hsa-miR-551b-3p
- hsa-miR-556-3p
- hsa-miR-558
- hsa-miR-574-3p
- hsa-miR-615-3p
- hsa-miR-655-3p
- hsa-miR-762
- hsa-miR-885-3p
